# limbic system

Organism: Homo sapiens
Source: Harmonizome dataset TISSUES Experimental Tissue Protein Expression Evidence Scores
Set type: tissue
Association: protein-tissue associations by integrating evidence from experimental studies
Measurement: association by data aggregation

A group of subcortical structures (as the hypothalamus, the hippocampus, and the amygdala) of the brain that are concerned especially with emotion and motivation. (BRENDA Tissue and Enzyme Source Ontology, BTO_0000928)

Genes (723):
TTR, NDUFS5, LDHB, FUS, NUCLEOLIN, MBP, GFAP, ATP1B1, YWHAH, MRFAP1, STMN1, RPL13A, TOMM20, YWHAE, OMG, UBC, ATP5PD, CALM2, HSP90AB1, NPM1, HSP90AA1, HSP90B1, HSPA8, SPARCL1, NEFM,
CELF2, SCG2, H2AC12, MOCS2, CLU, SCN2A, SNORA29, HPCAL4, ACTG1, SMAP2, PPP1R9B, DYNC1H1, C11orf58, G3BP2, DPEP1, RUNDC3A, SRP14, PNMA2, PNMA1, AKT3, QKI, RTN4, KPNB1, DDX42, PGAM4,
FIP1L1, ZEB2, NBEA, RAB1A, RAB13, RAMAC, RTN3, MDH1, NTRK2, CFL1, LDHA, CRYAB, TRAP1, DNM1, PTMS, GOLGA7, NCALD, COX4I1, RETSAT, TMEM14B, CLNS1A, SRSF6, SRSF5, NDRG4, NDRG3,
NDRG2, HABP4, ZMAT2, CD99, MLLT11, C1orf56, TERF2IP, AKAP12, BNIP3, BYSL, GJA1, SCG3, SCG5, RPL41, FMNL2, SEPTIN4, NFE2L1, ATP6V1A, ATP6V1F, SPOCK3, ST13, SARAF, SEPTIN2, SEPTIN7, PPP3R1,
TSC22D1, TPM3, TPM4, CD74, CA11, RAB2A, SPP1, POLR3GL, CD63, GAPDH, EIF4G2, ZNF518B, SARS1, RPL30, RPL32, RPL35, RPL34, RPL39, RPL38, PCDH9, MDM2, PLP1, CHL1, SLC44A1, GNAS,
CAMSAP2, PPP1R7, CYRIA, MPZ, TTC1, MTURN, MSI2, ACTR2, NAPB, PFDN5, PFDN2, PFDN1, TRIM44, NDUFV2, PLK2, S100A1, S100A9, TAX1BP1, RNPS1, RPLP0, RPLP1, RPLP2, MEF2C, NUDT3, CDC42,
CHGB, HEXIM1, KTN1, PJA2, NUP210L, WTAP, NME1, NME7, LUC7L2, LUC7L3, PSMC2, PSMC1, FAM3C, RPP38, OLFM1, CNN3, PLEKHB1, VAMP2, MOAP1, ALYREF, PSIP1, NDUFA8, NDUFA1, NDUFA5, PLEKHB2,
YWHAZ, MFAP1, EML6, GRIA2, PGAM1, FABP5, RPL27A, ATP1B2, CCT3, SNAP25, COXFA4, USP48, DSTN, TSPAN3, IFTAP, DYNLRB1, BAALC, F3, TAF15, TAF13, GOLM1, RAB3C, HSPA2, KIF5C, KIF5B,
KIF5A, RPS4X, HNRNPDL, HSPA9, HSPA4, HSPA5, RPS27A, GPM6B, GPM6A, STARD7, PGRMC1, CDC50A, LAP3, ARPC3, NGRN, PTN, PPP2CB, DDX17, SFPQ, ARL8B, RTL8C, NDN, SYT11, CST3, TUBA4A,
FAM107A, CCDC47, CNTN1, SRP9, BTBD1, AK5, C9orf78, CLDN11, AHCYL1, APLP2, PITHD1, TPT1, PEA15, SPTAN1, YPEL5, EIF4H, TMOD2, ALDOC, ALDOA, MT3, HTATSF1, COA8, BLCAP, EIF4B, KIFBP,
PDS5B, ACTA2, SEM1, RPL22, RPL23, RPL26, RPL27, RPL24, RPSA, VDAC1, SLC1A2, SLC1A3, SF3B2, CNP, ELOVL5, STMN2, STMN4, NDUFB10, IK, STX1B, ADD1, RPS7, PPP1CB, PAK1, RPS18,
RPS15, RPS17, RPS11, RPS12, RPS13, GNAI2, ASPHD1, EIF4A2, COX6B1, RAB11A, CLIP3, ARF3, CSDE1, AP2M1, VIM, HPRT1, PARK7, RDX, COX7C, NARS1, RBBP7, TAOK1, ATP5MG, RPS6, ATP6V1B2,
SORT1, DNAJC7, AKAP1, TMA7, ZNF91, RPL36A, C1orf216, ACOT7, FEZ1, U2AF1, EEF2, HINT1, SULT4A1, CLTC, ATP9A, SAP18, SPAG7, TUBB2A, BPHL, HNRNPA2B1, A2M, HDGFL3, RANBP1, SF3A1, MIF,
TUBB2B, TCF25, GABARAPL1, PPM1B, ELOC, SERBP1, IDS, ATP2B1, S100B, CLSTN1, GABARAPL2, NDUFC2, NSF, MORF4L2, STXBP1, MIR1244-1, HLA-DRA, ACP1, PTP4A2, TMSB4XP8, SMARCA5, SUB1, ENY2, CDK9, PRKCB,
RABEP1, RPL19, RPL13, RPL11, RPL10, RPL17, RPL15, RPL14, PAK3, LGALS3, OS9, RPS24, RPS27, CLDND1, COX6C, NEDD8, ANP32A, ANP32CP, ANP32B, RPS25, RPS23, RPS20, PCMT1, PEBP1, ATP6V1E1,
COX6A1, TMSB4X, KIF3A, RPS29, RPS28, SERPINA3, HCFC1R1, SOD1, MORF4, SNORD1C, DYNLL2, DYNLL1, ENO2, SSB, COPS5, UBTF, RTRAF, DNPEP, NSA2, SOD2, FOS, VTI1B, RPL37A, CAPZA2, DST,
ZCCHC17, DDX24, ECRG4, ARPP19, UBE2L3, FTH1, ETNPPL, AQP4, QDPR, PCP4, EDF1, JAKMIP1, ITM2B, UBQLN1, SV2B, DRC8, MAN1A2, HDAC2, RABGGTB, DKK3, PSMD1, PSMD7, PSMD4, MT2A, KIF21A,
CAMK2A, RPL7, SERINC3, SERINC1, H4C5, HNRNPD, HNRNPC, HNRNPM, HNRNPK, TMED9, PINK1, HMGCS1, OAZ2, SCD, RPL5, RPL4, RPL6, RPL9, RPL8, URI1, OAZ1, HNRNPU, AARS1, STOM, BEX3,
HLA-B, CPLX2, CYFIP2, NUCKS1, RSRC2, MGP, DYNC1I2, EZR, GDI2, COX5B, AIF1, TUBA1A, TUBA1B, MEAF6, RTN1, MPC2, TRMT112, TMEM258, EPB41L2, EPB41L3, MAP1B, BEX4, BEX5, PSMB2, PSMB6,
CHMP5, RPL36AL, CALM1, CALM3, BEX2, BEX1, PPP3CA, MAP1A, RPL17P9, GHITM, ENO1, SYP, SYT1, MTCH1, PPP3CB, VMP1, CALR, HK1, TSR2, CFDP1, LLPH, FGF1, PPIA, PPIG, YWHAG,
YWHAB, TF, DCTN1, RPS4Y1, SERPINI1, MAP7, MAP2, GADD45B, GADD45A, C1QBP, HNRNPR, RAN, YWHAQ, BASP1, CNBP, YBX1, BLOC1S1, MARCHF10, CDK2AP1, RGS4, TLE5, ARCN1, PPA1, VSNL1, HSPD1,
TPI1, STRAP, NUDC, C18orf32, TSPYL2, FXR1, SCD5, GLUL, CTSB, PFN2, ZC3H13, PPP5C, TMEM87A, KIF1B, KIF1A, DDAH1, PAIP2, HNRNPUL2, HNRNPH2, HNRNPH3, HNRNPH1, MAP4K4, NEFL, DBI, CIRBP,
DBNDD2, SPARC, GPRASP1, EEF1B2, PSAT1, NRGN, NEFH, LANCL1, UCHL1, AHSA1, CAPZB, UQCRH, NDFIP1, SAR1B, PRKAR1A, ARL6IP1, RAB7A, PIK3R1, TOMM7, HMGB1, GNB1, CAMK2N1, THY1, RPL35A, CBR1,
RBM8A, EIF3A, EIF3L, EIF3H, BCAS1, PRDX1, NCAM2, FBXL16, GAP43, ATP2A2, GOLIM4, CDR1, TCEAL4, TCEAL5, TCEAL7, TCEAL2, ATP1A3, ATP1A2, MRPL20, DNAJA4, DNAJA1, DNAJA2, CLCN3, VCP, RAC1,
DPYSL2, ATP1A1, TCEAL3, DEMA1, GADD45GIP1, RPL31, RPL37, RBFOX2, SETD3, SET, HSPE1, ZNF483, RCN2, ENC1, VEGFB, MYL6, TPPP, MANF, SH3GL2, SH3GL3, RBM39, NDUFB8, NDUFB9, ANK2, GPRC5B,
MGST1, ATP5F1E, ME2, ATP5PO, ATP5ME, ATP5PF, PMP2, MRPS28, PITPNB, SARNP, NHERF2, CPE, PRNP, ATP5IF1, KARS1, TAF7, ZMYND11, SPATA33, GNG3, CMTM1, CMTM2, CHN1, CCDC3, OGFRL1, CFAP36,
BRD7, SBDS, SECISBP2L, CLIC4, APP, LRPAP1, PSAP, PEG10, H3-3B, APOD, UBE2D3, ZC3H18, CHMP2A, SPTBN1, LMNA, ATP5F1A, RAP1B, H3-3A, B2M, TMSB10, BCAS2, ACTB, PAQR6, RAD21, SHTN1,
ARMCX3, PAFAH1B1, PAFAH1B2, UBB, HSP90AB2P, TMX4, EXOC6B, MRFAP1L1, OGA, PKM, H3-4, ATP6V0C, LAMP1, NRBP1, DDX5, MYL12B, NAP1L1, NAP1L2, NAP1L3, CANX, RAPGEF4, PTGDS, TBCA, NSG2, ENDOD1,
SKP1, SEC11C, REC114, NDRG1, RPS16, RSF1, RPS15A, NFKBIA, MATR3, SNX32, LGALS1, JUND, ISCU, AKR1B1, PMP22, PLEKHA7, MAL, HSPA1A, EIF1, H3-5, ZFP36, S100A10, DUSP1
